Organism: Mus musculus
Source: Mouse Genome Informatics, Mammalian Phenotype annotations of single-gene genotypes

Genes whose perturbation gives this phenotype (2):
- Cckar (cholecystokinin A receptor): Cckar<tm1Kpn>/Cckar<tm1Kpn> PMID:15314689
- Slc6a4 (solute carrier family 6 (neurotransmitter transporter, serotonin), member 4): Slc6a4<tm1Kpl>/Slc6a4<tm1Kpl> PMID:27111230

Phenotype: abnormal small intestinal transit time
increase or decrease in the time it takes for a bolus of material to pass through the small intestine
Identifier: MP:0006002
Parent terms: is a abnormal intestinal transit time
